microRNA set: Bcl11b
Species: Mus musculus
Database: miEAA, NPInter mature

microRNAs (14):
- mmu-miR-124-3p
- mmu-miR-126a-5p
- mmu-miR-141-3p
- mmu-miR-146b-3p
- mmu-miR-16-1-3p
- mmu-miR-200a-3p
- mmu-miR-34a-5p
- mmu-miR-34b-3p
- mmu-miR-34c-3p
- mmu-miR-449a-5p
- mmu-miR-449b
- mmu-miR-449c-5p
- mmu-miR-503-3p
- mmu-miR-706
